Organism: Mus musculus
Source: RegNetwork

Targets (823):
1700019A02Rik, 2310057M21Rik, A630012P03Rik, A930018P22Rik, Aak1, Abca1, Abcb7, Abcc5, Abhd3, Abi2, Abl2, Abraxas2, Acbd3, Acbd5, Acer2, Acsl1, Acsl3, Acsl4, Actr10, Acvr1, Acvr1c, Acvr2a, Acyp2, Adam12, Adam23,
Adamts18, Adamts19, Adamts20, Adcy1, Adcy2, Aff1, Afg3l2, Agfg1, Ago1, Ago4, Ahdc1, Aip, Ak4, Ak5, Akap1, Akap11, Akap7, Alkal2, Anapc5, Ank2, Ankib1, Ankra2, Ankrd12, Ankrd28, Ankrd44,
Apcdd1, Appl1, Ar, Arap2, Arfgef1, Arfgef2, Arfip1, Arhgap1, Arhgap12, Arhgap21, Arhgef12, Arid4b, Arid5a, Arl6ip1, Arl8b, Armcx1, Arrdc3, Arx, Asxl2, Atg14, Atg16l1, Atl3, Atp11a, Atp2b2, Atp6v1b2,
Atp9b, Atrn, Atrx, Atxn1, Avil, B230219D22Rik, B3galnt1, B4galt5, Bach2, Bahd1, Barhl2, Baz2a, BC003266, BC031353, BC048403, BC057022, Bcl2l11, Bex4, Birc6, Blcap, Bmp5, Bmpr1b, Bmpr2, Bnip2, Bptf,
Braf, Brwd1, Btaf1, Btbd10, Btbd3, Btbd7, Btf3l4, Btg1, C1galt1, Cadm2, Cadps, Calm2, Camta1, Canx, Caprin1, Caprin2, Card11, Casd1, Cbfb, Cblb, Cbx7, Ccdc126, Ccdc169, Ccdc85a, Ccdc88a,
Ccna2, Ccny, Cd69, Cdc14a, Cdh11, Cdk19, Cdk5r1, Cds1, Cdv3, Cenpo, Cenpq, Cep120, Cep170, Cfl2, Chac1, Chd9, Chic1, Chmp3, Chmp4c, Chmp7, Chst1, Clasp2, Clcn3, Clcn5, Clock,
Cltc, Cluh, Cmas, Cmpk1, Cnep1r1, Cnih1, Cnot1, Cnot2, Cnot4, Cnot7, Cnr1, Cntn4, Col19a1, Cpeb1, Cracd, Creb1, Crebrf, Crppa, Csf1, Csmd1, Csnk1g1, Csnk2a1, Cspg5, Cst9, Cxxc4,
Cyld, D16Ertd472e, Daam1, Dcbld2, Dcp2, Dctn6, Dcun1d3, Ddhd2, Ddx49, Ddx6, Dennd10, Dennd1a, Dennd4c, Dgke, Dicer1, Dip2a, Dlc1, Dll1, Dlx5, Dmtn, Dnal1, Dnm2, Dock3, Dpysl2, Dsc2,
Dsel, Dynll2, E2f2, E2f7, Eda, Edem1, Eed, Efnb2, Eif4e2, Elavl2, Elk3, Emx2, Endod1, Enpp1, Enpp5, Eogt, Epc1, Epc2, Epha7, Ephb4, Eps15, Erbin, Erc1, Ereg, Erich3,
Esm1, Etl4, F13b, Fam120c, Fam13a, Fam20b, Fam43a, Fam53b, Fastk, Fbxo28, Fbxo48, Fermt2, Fmr1, Fndc4, Fosl1, Fosl2, Foxf2, Frmd6, Fstl5, Fubp1, Fut9, Fzd4, Fzd5, G3bp2, Gadd45a,
Gap43, Garem1, Gatad2b, Gca, Gcc1, Gda, Gfod1, Gja1, Gnpnat1, Golt1b, Gpatch1, Gpatch8, Gpcpd1, Grb10, Grm7, Gse1, Habp4, Hadhb, Hao1, Has1, Has3, Hbp1, Hbs1l, Hc, Hecw2,
Heg1, Hes7, Hif1a, Hivep1, Hivep2, Hlf, Hoxa3, Hoxa5, Hoxb3, Hoxd4, Hprt1, Hrk, Hs3st1, Hs3st5, Hsd11b1, Htr5a, Ier3ip1, Ift57, Igf2bp1, Ikzf4, Ikzf5, Il6st, Impdh1, Inhbb, Ino80,
Insyn2b, Ipcef1, Irf1, Irx3, Isx, Itga9, Itm2a, Itpk1, Itpkb, Itpr1, Itpripl2, Itsn2, Ivns1abp, Jade1, Jade2, Jakmip1, Jarid2, Jcad, Jph3, Jtb, Katnbl1, Kbtbd8, Kcna1, Kcna4, Kcnj10,
Kcnj2, Kcnq2, Kdm2a, Kdm3b, Kdm7a, Kit, Klf6, Klhdc8a, Klhl20, Kmt2a, Kmt2c, Kmt5b, Kpnb1, Lamp2, Laptm4a, Lclat1, Lcorl, Ldaf1, Ldb2, Ldhb, Ldlrad4, Lgalsl, Lhx5, Limd2, Lin28a,
Lipa, Llgl2, Lmo3, Lnpep, Lonrf1, Lonrf3, Lrch1, Lrig1, Lrp12, Lrp2, Lrp4, Lrp8, Lrrc41, Lrrd1, Lrrtm2, Macir, Maf, Mafb, Magea13, Magee1, Maml1, Map2k1, Map3k12, Map3k14, Map3k8,
Map3k9, Map4, Map4k4, Mapk1, Mapk10, Mapre1, Mapre3, Mark3, Mat2b, Mb21d2, Mbnl1, Mbnl2, Mbnl3, Mdfic, Mecp2, Med12l, Megf11, Memo1, Meox2, Met, Mex3d, Mfsd2a, Mfsd6, Mgst3, Mid1ip1,
Mier1, Mier3, Miga1, Miga2, Mlec, Mllt10, Mllt6, Mlxipl, Mmgt1, Mphosph9, Mpped2, Mrps30, Ms4a4b, Mtcl1, Mtf1, Mtmr12, Mtmr4, Mup1, Mup11, Mup2, Mup20, Mup3, Mup4, Mup5, Myb,
Mybl1, Myo5a, Myom2, Myt1, Myt1l, Naa30, Naa50, Nab2, Nacc2, Nap1l3, Nav1, Nbea, Nckap5, Ndel1, Nek9, Neurod1, Neurog1, Nfia, Nfib, Nfic, Nhlh2, Nhsl2, Nlrp4c, Noct, Nol4,
Nova1, Npat, Npepl1, Nptn, Nptx1, Nr2c2ap, Nr6a1, Nrarp, Nrbf2, Nrg1, Nrp2, Nrsn1, Nsd3, Nudt10, Numa1, Nup35, Nwd2, Osbpl11, Osbpl6, Osr1, Ott, Otud4, Otx2, Pafah1b1, Pag1,
Palmd, Papss1, Parm1, Pate14, Patl1, Pcdh18, Pcf11, Pcnx1, Pde1a, Pdgfra, Pdia3, Pdk4, Pea15a, Peli1, Phactr2, Phaf1, Phf12, Phf20, Phf3, Picalm, Piga, Pik3cb, Pik3ip1, Pip4p1, Pip4p2,
Pitpnm2, Plaa, Plcb1, Plekho2, Pmepa1, Poldip2, Pou4f1, Pparg, Ppm1d, Ppp1r2, Ppp1r9a, Ppp2r1b, Ppp2r5e, Ppp6r1, Ppp6r3, Prelid3b, Prkaa1, Prnp, Prr14l, Prr5l, Psap, Psd, Psd3, Psg29, Pten,
Ptgfrn, Ptp4a1, Ptpn14, Ptprd, Ptprg, Pwwp2a, Pxk, Qki, Qser1, Qtman, R3hdm1, Rab1, Rab11b, Rab12, Rab14, Rab30, Rab34, Rab5a, Rab5b, Rab9b, Rai2, Ralbp1, Ralgps2, Rap2c, Rapgef4,
Rasd1, Rbbp8, Rbfox1, Rbfox2, Rbm24, Rbm33, Rbsn, Rc3h2, Rcc2, Rcn2, Relch, Reps2, Rfx7, Rgma, Rhebl1, Rictor, Rimklb, Rlim, Rmnd5a, Rnase2a, Rnf125, Rnf145, Rnf146, Rnf180, Rnf2,
Rnf216, Rnf38, Rnf44, Rnpepl1, Ro60, Robo1, Robo2, Rpa2, Rspry1, Rtca, Rtn1, Runx1t1, Runx2, Runx3, Rwdd1, Rybp, S1pr1, Sacm1l, Sall3, Samd9l, Samtor, Sash1, Sbno1, Scaf11, Scml4,
Scn8a, Scrg1, Scrt1, Sec61a1, Sel1l3, Selenoi, Sema4c, Semg1, Setd7, Sgcb, Sgms1, Sh2d3c, Sh3d19, Sh3gl2, Sidt2, Sigmar1, Sik1, Sirt7, Skida1, Skp1, Slain1, Slc24a2, Slc25a21, Slc25a32, Slc25a44,
Slc35f3, Slc4a7, Slc6a5, Slc8a1, Slf2, Slitrk5, Slmap, Smad5, Smarcd2, Smim33, Smndc1, Smoc1, Smoc2, Snap25, Snip1, Snph, Snx2, Snx27, Snx5, Snx7, Socs5, Socs6, Sos2, Sowahb, Sox21,
Sox5, Sp1, Spart, Spata2, Spata9, Spats1, Spdl1, Spen, Sphk2, Spire1, Spock1, Spopl, Spr, Spry4, Spty2d1, Srsf11, Srsf2, Srsf7, St18, St3gal6, St6galnac3, St8sia3, St8sia5, Stam, Stard13,
Stc1, Stim2, Stimate, Stk38l, Stk39, Stox2, Stpg2, Stx6, Stxbp5, Sub1, Sulf1, Sun3, Suv39h1, Sybu, Syncrip, Syt2, Szrd1, Tacc2, Taf4, Taf4b, Taf9, Tanc2, Taok1, Tardbp, Tbc1d12,
Tbc1d8, Tbca, Tbcel, Tbl1xr1, Tcea1, Tcf4, Tdrd7, Tent5b, Tesk2, Tfcp2l1, Tgfb2, Tgfbr1, Tgfbr2, Thbs3, Thsd7a, Tiam2, Timp2, Tmem151b, Tmem50b, Tmem63b, Tmem9b, Tnf, Tnfrsf1b, Tnpo1, Tnrc6a,
Tnrc6b, Tnrc6c, Tob2, Togaram1, Tpp1, Trim2, Trim3, Trim37, Trp53inp1, Trp63, Trpc4, Trps1, Tsc1, Tsg101, Tshz3, Tspoap1, Tspyl2, Ttc39b, Ttyh3, Tvp23a, Txnip, Tyw2, Ubap2l, Ubc, Ube2d1,
Ube2d2a, Ube2d3, Ube2n, Ube4b, Ubl3, Ubn2, Ubxn2b, Uck2, Ucp3, Ugcg, Ugt8a, Ulk2, Ulk3, Usp24, Usp32, Usp33, Usp38, Usp47, Usp48, Usp8, Uts2b, Uvrag, Vcf1, Vdac1, Vegfd,
Vma22, Vps37a, Vps37b, Vsig10, Wasl, Wdr1, Wdr47, Wnt1, Wnt2b, Xiap, Xlr, Xrcc4, Ythdf2, Zbtb18, Zbtb4, Zbtb44, Zbtb7a, Zbtb7b, Zc3h15, Zcchc14, Zeb1, Zeb2, Zfc3h1, Zfp113, Zfp148,
Zfp217, Zfp275, Zfp282, Zfp365, Zfp367, Zfp410, Zfp644, Zfp652, Zfp704, Zfp711, Zfp784, Zfp800, Zfp91, Zfpm2, Zfyve26, Zhx1, Zic3, Zkscan8, Zmat3, Zmym2, Znfx1, Znrf1, Znrf3

Regulator: mmu-miR-130b-3p
